ZNF565 (zinc finger protein 565)
Homo sapiens, ChEA3 tissue library, fibroblast

Content: genes co-expressed with the factor in samples of this tissue

Co-expressed genes (300):
LSP1P3, RP1-161C16.1, PNLIP, PAICSP6, RP11-119F7.3, RPS3AP53, RP11-959F10.4, RP11-267M23.7, RP11-589B3.7, KRTAP5-7, RPL6P9, ATRAID, RBM17P3, PCED1CP, RP11-613H2.3, MTCO3P17, RP11-849F2.7, RPS27P5, IGKV3OR2-268, HSPE1-MOB4, CTD-2555K7.1, YIF1B, RPS17P15, TMEM179B, ATP5PB,
CAVIN3, NYX, STYXL1, LSM10, OR2A13P, RPL7AP71, ZFYVE21, TRMO, CTC-512J12.6, KCNK6, RP11-184J23.2, MOB4, IGFBP6, NPW, PRELID3BP4, SFT2D1, CETP, RP11-807C20.2, AC003005.4, AC007389.1, RP11-316M21.9, RP11-299A16.1, RP11-9E13.4, CBX5P1, RP11-8L18.3,
AC108463.2, PNMA1, GSTO1, S100A10, MCTS1, OST4, ELOF1, PPP1R14A, RP11-160A9.3, TNK1, GNG8, ADPRM, MDP1, CUTC, FCRLB, SDF2, S100A16, AVPI1, AC090453.1, LAMTOR3, CHURC1, ZSCAN16, PRSS3P1, MTND5P26, OVCA2,
SMCO4, TPMTP3, RPL29P24, ERLEC1, CDC26, P2RX5, TCEAL8, CFAP36, PPA2, TMEM126A, ZNF706, CD59, EMC4, TSG101, GLMN, YAE1, PSMB5, DNAJC19P1, GS1-531I17.2, ITM2B, TSPAN16, DCTN6, RP11-104G3.7, C9orf50, ANXA2R,
AC093162.5, PLEKHF1, TCEA1P4, CYP2J2, WASHC3, HIGD1AP16, SNRPD2P2, MORN2, SSBP1, THAP5P1, SNRPD2, METTL5, PRDX3P4, AIFM3, SH3BGRL3, PSMB1, APOO, DNAJA1, OR51C1, ZNF487, CYCSP5, SELENOF, TMEM243, PARK7, SH3BGRL,
DGUOK, NDUFA12, SLC51B, KDELR3, HIGD2A, ENO1P4, CCDC28B, SKP1, RP11-114F3.5, SERINC4, PEF1, CTBS, MRPL32, EMP3, KRT10-AS1, TOMM5, NDP, ENO3, SLC31A2, S100A3, AC092718.1, MCOLN3, SRP14, PSMA1, DCTN3,
ARF4, S100A11, TUBBP8, HNRNPA1P2, MRPL10, RP11-401N16.2, S100A13, NDUFAB1, RPP38, TRPT1, PTS, SLC38A5, RHOC, LXN, SMUG1P1, RP11-723O4.3, COX14, RP4-800G7.3, TIMM23, COMMD8, GSTP1, REXO2, RP11-385J1.3, POU5F1P5, RBM22P3,
NIPSNAP3A, TXNDC9, TMEM208, DEDD, NOP10, TPTE2P5, SUMO1, TMEM230, MYL12B, ROMO1, SMIM29, DPY30, ETHE1, MRPL33, RNF113A, RP11-241F15.10, CXorf58, CCDC51, AC092642.1, MRM2, NDUFS8, COMMD5, MAPK10, TPST2, KCNS3,
MRPL36, EIF6, NBDY, HOXB6, BID, PNKD, RAB1A, RP11-33I11.3, LAMTOR2, TMEM14C, NDUFB3, RAMP3, RBM14-RBM4, SDAD1P1, NOSIP, POLR2G, ABRAXAS2, SDHD, VTA1, RAMAC, WDR45, MRPL22, ECE2, CAPG, NCBP2AS2,
CTA-714B7.4, UBE2F, FDPS, CCDC12, PDCD4, CCDC110, RP11-537I16.2, DAD1, DHRS1, DYRK4, S100A6, PMP22, MED4, GABARAPL2, DECR1, ANKRD13C-DT, C14orf119, SMIM15, TMCO1, CLU, RAB11A, ERVV-1, ARL13A, PPP2CA, NDUFC1,
PRSS3, PIGF, LAMTOR5, RNASEK, CASTOR1, NDUFB8, RPL36P4, CAPZA2, SCAMP3, PSMB3, SMPD2, LGALS3, RP11-293D9.2, DAQB-331I12.15, TMEM35B, RP11-451F20.1, MUSTN1, PTHLH, CTD-2530H12.5, CYB5D2, MTCYBP28, TIMP1, MAPRE1P3, CD58, TMBIM4,
MGST3, MRPS18B, ARMC12, BOLA2B, RIOK2, USP16, TMEM35A, PSENEN, MIPEPP3, RP11-61N20.3, ORAI3, VPS29, SS18L2, TMEM86A, STK17A, RP1-209B5.2, HIGD1AP17, PSMD10, DIRC3, TTC1, BCAT1, EDEM2, RAB18, RSL24D1P11, RABAC1
